Disease: plexiform neurofibroma
Species: Xenopus tropicalis
Database: Alliance of Genome Resources disease annotations
Description: A type of neurofibroma manifesting as a diffuse overgrowth of subcutaneous tissue, usually involving the face, scalp, neck, and chest but occasionally occurring in the abdomen or pelvis. The tumors tend to progress, and may extend along nerve roots to eventually involve the spinal roots and spinal cord. This process is almost always a manifestation of NEUROFIBROMATOSIS 1. (From Adams et al., Principles of Neurology, 6th ed, p1016; J Pediatr 1997 Nov;131(5):678-82)
Identifier: DOID:5151
Synonyms: Elephantiasis Neuromatosis; Pachydermatocele; Plexiform Neurofibromas; Plexiform Neuroma; Plexiform Neuromas; Tumor Royale
Parent terms: is a neurofibroma
Evidence codes: IEA electronic annotation

Associated genes (1):
- nf1 (neurofibromin 1): implicated via orthology, IEA based on NF1 (Hsa)
